# Bilateral Cleft Lip

Organism: Homo sapiens
Source: Harmonizome dataset DisGeNET Gene-Disease Associations
Set type: disease
Association: gene-disease associations curated from genetic association studies
Measurement: genetic association by data aggregation from genome-wide association and other genetic association studies

A non-midline cleft of the upper lip on the left and right sides. (Human Phenotype Ontology, HP_0100336)

Genes (8):
IRF6, TP63, RSPO2, NECTIN1, DLX4, MSX1, TMCO1, GADD45G

Link: https://www.disgenet.org/browser/0/1/0/C0392005
